# cell adhesion molecule binding

Organism: Macaca mulatta
Source: Gene Ontology annotations
Aspect: molecular function
Evidence codes: IBA biological aspect of ancestor; IEA electronic annotation; ISS sequence or structural similarity

Binding to a cell adhesion molecule.

Genes annotated directly (5):
- EZR (ezrin): enables, IEA; IBA
- FGB (fibrinogen beta chain): contributes to, IEA
- CXADR (CXADR Ig-like cell adhesion molecule): enables, IBA; IEA; ISS
- PTPN11 (protein tyrosine phosphatase non-receptor type 11): enables, IEA; IBA
- JAML (junction adhesion molecule like): enables, IEA; IBA

Genes annotated directly: enables, IBA (44):
A0A5F7ZGD0, ADAM8, CDH16, CDHR1, F6S8K5, F6T3S2, F7GYM2, KIRREL1, KIRREL2, KIRREL3, LOC695935, LOC698874, LOC699873, LOC699998, LOC701476, NPHS1, PCDH1, PCDH10, PCDH11X, PCDH12, PCDH15, PCDH17, PCDH18, PCDH19, PCDH20,
PCDH7, PCDH8, PCDH9, PCDHB1, PCDHB13, PCDHB2, PCDHB3, PCDHB4, PCDHB5, PCDHB7, PCDHB8, POSTN, RDX, TGFBI, TJP1, TJP2, TJP3, VSIG10, VSIG10L2

Genes annotated directly: enables, IEA (24):
- CD1D (CD1d molecule)
- CDH1 (cadherin 1)
- CPE (carboxypeptidase E)
- DSG2 (desmoglein 2)
- FGG (fibrinogen gamma chain)
- ITGA4 (integrin subunit alpha 4)
- ITGAL (integrin subunit alpha L)
- ITGB1 (integrin subunit beta 1)
- ITGB2 (integrin subunit beta 2)
- ITGB3 (integrin subunit beta 3)
- ITGB7 (integrin subunit beta 7)
- JUP (junction plakoglobin)
- LRRC4C (leucine rich repeat containing 4C)
- NECTIN1 (nectin cell adhesion molecule 1)
- NECTIN2 (nectin cell adhesion molecule 2)
- NECTIN3 (nectin cell adhesion molecule 3)
- NLGN2 (neuroligin 2)
- NTNG1 (netrin G1)
- PKP3 (plakophilin 3)
- PTPN6 (protein tyrosine phosphatase non-receptor type 6)
- PTPRF (protein tyrosine phosphatase receptor type F)
- SELL (selectin L)
- SLC14A2 (solute carrier family 14 member 2)
- VCAM1 (vascular cell adhesion molecule 1)

Genes annotated directly: enables, IBA; IEA (4):
- MSN (moesin)
- CDHR5 (cadherin related family member 5)
- CDHR2 (cadherin related family member 2)
- CD226 (CD226 molecule)

Further genes annotated to more specific terms (211):
EMP2, FERMT3, CDH17, FN1, ANXA7, LOC717486, CD9, PKP1, ITGA5, ITGAD, TMIGD1, CDH4, ITGA10, CDH9, NINJ1, CDH5, CTNNA3, P4HB, SVEP1, PALLD, OLFM4, ICAM4, ICAM2, TBC1D2, CD40LG,
PTPRH, LRRC4, EMB, TRPC4, IGSF9B, ITGB6, IL1B, CDH24, ITGA11, CDH6, ITGB1BP1, JAM2, TLN1, IGSF9, ACTN1, CCN6, ISG15, NINJ2, ITGB4, CDH18, ITGA2, MMP24, CLSTN3, PSEN1, CDH22,
NFASC, CTNNA2, FRMD5, ACVR1, CIB2, ITGBL1, CALR, THBS4, IGF1, CCN1, CLSTN2, CDH11, CNTN5, ESAM, CCN2, CD151, ADAM15, DCHS1, CTNND2, ILK, LAMB2, TNN, PPP1CA, PTPRM, NUMB,
PROM1, CDH7, LGALS8, PLPP3, SELP, CD200, ROBO4, CDH20, DSCAM, EMILIN1, IGF2, CNTN3, PPIA, CD47, ITGAM, PTN, ITGB8, NF2, CDH26, THY1, LRP12, NISCH, BSG, DAG1, SEMA7A,
IBSP, COMP, NCAM2, ITGA2B, LAMB1, BMPR2, FGF1, UTRN, CDH15, CTNNAL1, ESM1, ARVCF, CDH3, CCN4, IZUMO1, CTNNA1, PTPN2, ADAM9, VTN, THBS1, TNC, LOC714190, CNTN2, CCN3, FBLN1,
ITGA1, F11R, S1PR3, PTPRJ, FBN1, PKP2, CDH10, ADAM17, SRC, S1PR2, CLDN6, CNTN1, CTNNB1, RAVER1, CD46, MMRN1, KDR, PTPRZ1, MMRN2, FERMT1, SPP1, PTPRB, CCN5, ITGB5, PLAUR,
LINGO3, CLDN19, CNTN4, CDH2, ANGPTL3, ITGAV, RPSA, COL16A1, CD209, DSCAML1, COL4A3, ICAM5, CTNND1, CLDN3, GPNMB, GLDN, MXRA5, ICAM1, BCAM, P2RX4, PTPRO, MYH9, FAP, ICAM3, NDRG1,
CHL1, MIP, CD81, TLN2, PKP4, TMIGD2, NLGN4X, SLC6A4, NPTN, JAM3, VWF, LRFN1, NRCAM, CDH12, PVR, LCP1, MYPN, CNTN6, CDH19, MFGE8, PTPRT, NRG1, CX3CL1, LRRC4B, EPCAM,
CLSTN1, NEXN, SYK, CDH8, MADCAM1, CDH23, NLGN3, CDH13, HMCN1, COL3A1, NECTIN4

Identifier: GO:0050839
Synonyms: CAM binding
Parent terms: is a protein binding
Child terms with annotated genes: integrin binding (106); cadherin binding (58); cell adhesion mediator activity (80)
